GAD Gene-Disease Associations
Organism: Homo sapiens
Source: Harmonizome
Gene-disease associations curated from genetic association studies

SLC4A1 (familial distal renal tubular acidosis; disease cluster belonging to disease group renal (Genetic Association Database))
CD14, NOD1 (chlamydophila infections; stroke; disease cluster belonging to disease group infection (Genetic Association Database))
ANKK1, DRD2 (hyperphagia; obesity; weight gain; disease cluster belonging to disease group metabolic (Genetic Association Database))
ASIP, MC1R (red vs non-red hair color; disease cluster belonging to disease group developmental (Genetic Association Database))
IL10, IL1RN, LTA (cardiovascular diseases; fever;; disease cluster belonging to disease group cardiovascular (Genetic Association Database))
ADD2 (blood pressure, arterial; sodium hemostatis; disease cluster belonging to disease group cardiovascular (Genetic Association Database))
VDR (diabetes mellitus, insulin-dependent; diabetes mellitus, type 1; diabetic nephropathies; diabetic nephropathy; diabetic retinopathy; disease cluster belonging to disease group immune (Genetic Association Database))
CHRNA5 (adenocarcinoma; carcinoma, squamous cell; lung neoplasms; disease cluster belonging to disease group cancer (Genetic Association Database))
GTF2H1, HPS5, LDHA, LDHC, LEPR, SAA1 (acute-phase serum amyloid a; disease cluster belonging to disease group hematological (Genetic Association Database))
CCR5 (aneurysm, ruptured; aortic aneurysm, abdominal; arterial occlusive diseases; carotid artery stenosis; carotid stenosis; disease cluster belonging to disease group cardiovascular (Genetic Association Database))
SCN5A (inherited cardiac arrhythmia long qt syndrome; disease cluster belonging to disease group cardiovascular (Genetic Association Database))
HLA-DRB1 (arthritis, rheumatoid; scleroderma, systemic; disease cluster belonging to disease group immune (Genetic Association Database))
FLT3, KMT2A (down syndrome; leukemia, myeloid; myeloid leukemia; disease cluster belonging to disease group cancer (Genetic Association Database))
BRAF (carcinoma, papillary; hashimoto disease; lymphatic metastasis; thyroid neoplasms; disease cluster belonging to disease group cancer (Genetic Association Database))
ERCC2, PTEN, TP53 (carcinoma, squamous cell; skin neoplasms; disease cluster belonging to disease group cancer (Genetic Association Database))
GYPC (ovalocytosis and malaria susceptibility; disease cluster belonging to disease group infection (Genetic Association Database))
SCN5A (brugada syndrome; recurrence; shock; ventricular fibrillation; disease cluster belonging to disease group cardiovascular (Genetic Association Database))
PON1 (fasting total cholesterol and ldl-cholesterol concentrations only; disease cluster belonging to disease group metabolic (Genetic Association Database))
HNF1A (diabetes mellitus type ii; diabetes mellitus, type 2;; disease cluster belonging to disease group metabolic (Genetic Association Database))
CBR3, NQO1 (heart failure; neoplasms; disease cluster belonging to disease group cancer (Genetic Association Database))
TNF (diabetes mellitus type ii; diabetes mellitus, type 2; memory disorders; disease cluster belonging to disease group metabolic (Genetic Association Database))
COMT, DRD4 (novelty processing; disease cluster belonging to disease group unknown (Genetic Association Database))
GSTM1, GSTT1 (chromosome aberrations; chromosome abnormality; micronuclei, chromosome-defective; radiation injuries; disease cluster belonging to disease group unknown (Genetic Association Database))
MEFV, NLRP3, NOD2, PSTPIP1 (arthritis, juvenile rheumatoid; arthritis, psoriatic; familial mediterranean fever;; disease cluster belonging to disease group immune (Genetic Association Database))
TNF (hepatitis, alcoholic; liver cirrhosis; disease cluster belonging to disease group chemdependency (Genetic Association Database))
HFE (carcinoma, hepatocellular; hepatitis c; iron overload; lcc - liver cell carcinoma; liver cirrhosis, alcoholic; liver neoplasms; disease cluster belonging to disease group cancer (Genetic Association Database))
ACE (disorder of the optic nerve; glaucoma, open-angle; ocular hypertension; optic nerve diseases; disease cluster belonging to disease group vision (Genetic Association Database))
F5 (infant, premature, diseases; intracranial hemorrhages; disease cluster belonging to disease group unknown (Genetic Association Database))
RYR1 (adult onset multi/minicore myopathy; disease cluster belonging to disease group other (Genetic Association Database))
ESR1 (breast neoplasms; mammary neoplasms; neoplasm invasiveness; disease cluster belonging to disease group cancer (Genetic Association Database))
